Organism: Homo sapiens
Source: Enrichr library Rummagene kinases
Set type: gene sets mined from supplementary tables of open-access papers
Resource: https://rummagene.com/

Genes (600):
MRGPRE, ENPP4, SLC16A3, EGR3, BNIP1, NFIX, SPATA31A3, HTR1B, GPR31, GRB7, PDX1, PPP1R42, CBS, NIPAL3, INPP5B, HCRTR1, RBM38, MSRB3, SH3GL3, EMC10, TFR2, NHERF2, NEU4, CNR1, PIM3,
OLFM1, KCNA3, SCARF2, HNRNPH1, FGF22, CRACDL, FGF11, PARL, PLD6, CCDC74A, CLEC18B, BAIAP3, ADGRA1, LHX9, TFAP2A, ENC1, TMEM168, MYDGF, CREB3L3, GINS2, CHODL, RANBP10, ZFYVE26, SCUBE1, UAP1L1,
CEP131, PHC2, GSG1L, DPY19L2, RBBP9, HECW1, PRDM14, TIAM2, IQANK1, ITIH4, F2R, NPTX1, NFASC, TRIM49, LRRC26, CR2, ZNHIT2, GFI1, ELMOD1, SOX1, CACNA2D3, NPAS1, DNAJB14, STMND1, MOSPD3,
TRIM43, TNFRSF10D, ZPBP2, ARL4A, ICAM1, BUB1B-PAK6, PRX, ZNF329, ARHGAP40, ZAN, PIWIL4, FRAS1, GPR27, NRARP, MTARC1, EML1, STIL, ITGB2, PHAF1, HES6, DNLZ, HOXD11, SPATA31A1, NEFH, CATSPERZ,
ST3GAL1, BAIAP2, SEMA6D, NOTUM, CNIH4, FUCA2, ABCB4, SCN4B, STYK1, PNMT, SACK1F, CYBC1, NRXN3, DNAJC4, PRKCB, MYBBP1A, COL23A1, ADPRHL1, LYNX1, CACNA1C, NLGN4X, HNF4A, PDE10A, LY6D, TRIM64C,
GPR39, PRICKLE4, SLC39A4, PHACTR3, ARL10, IQCN, CLEC9A, TOP3A, RAD51AP2, HID1, PRR18, SNRPC, CRLF3, JPH3, CYB561, SPON1, RAB3D, STAC, MAPK8IP2, TRIM41, HCN2, RNF208, EIF2AK4, CYP39A1, SPATA31C1,
CD24, ABCC1, TRIM64B, SEPHS2, KRTAP17-1, YTHDF1, FLI1, PNMA3, KCNH8, TRIM77, DNM3, CFD, PAK6, DPY19L2P2, LAMP3, PCDHGA7, DNHD1, RHOD, CHADL, ASIC2, PTK6, ZFP90, SPATA31A7, CYB5R2, AQP12B,
TRIM58, SPATA31A5, NETO1, HTR4, GREP1, ST8SIA1, PHC1, MANEAL, ROBO3, CHTF18, DPEP1, TRABD2B, CYP26A1, PSMA7, RNF167, HDLBP, GRIN2C, CIART, RGS11, PKIG, RGMA, STX6, PPP1R1B, STK32A, CCDC125,
STK33, IRX1, RSBN1, TUNAR, MPPED1, KCNIP4, MAPK11, TNFRSF10B, GJA4, SUMO3, SSC4D, ZBTB7C, WNT2B, ATP2A3, MACF1, PENK, MBP, TRIM49D2, TAF9B, PAM16, NWD2, CHRDL2, NEK6, CHRND, D2HGDH,
NAV2, BTN1A1, SPATA31C2, ELFN2, FUOM, SOX5, AQP12A, SLFN13, NUDT16L1, TMEFF2, ALDH1A2, HNF1B, DUOX1, ADAMTSL2, NEGR1, SPAG6, CARMIL2, BARX1, VDAC3, LHX8, SPTBN4, ADCYAP1R1, HLX, COPS6, RSPO4,
ECE2, LAMC3, LAMA3, GABRB3, HYI, KCTD19, NKAIN2, MAF, UBE2Q2, RASD2, TRIM49D1, SLC10A4, WNT7A, TDRD9, KRT5, ACTR6, RGL1, DPP4, LRRFIP1, LRRK2, POU4F3, RCAN3, B3GNT3, CLEC18C, MMP25,
KCNH5, ISM2, LPAR2, FBLL1, ZCCHC14, GLI2, NPHP4, FAS, PEPD, ACSL1, CLEC18A, RPH3A, FOXE3, TRIM51G, PADI2, KCNQ4, PRSS16, CD9, UNC45A, TWIST1, RAB43, NAA10, LMO7, HEXD, GREB1,
KCNIP2, FHL2, ECEL1, DGKI, DLG4, NIPA1, HYCC1, TNFRSF8, BCR, FOXF2, DPP10, RIPPLY3, DPY19L2P1, SLC9C1, RAB11FIP5, ZNF768, CHIT1, NOXA1, ATP8B1, EGFL7, TTC7A, TBX15, ST6GAL2, SCRT1, ABCC12,
NOL4, ZC2HC1C, HAS3, SHROOM1, INPP5J, LRRC36, GPR173, MRGPRG, MARCHF11, CRTC3, SLCO4A1, BTBD1, XRN1, TMEM150C, GPR20, CMTM2, ZDHHC24, TCAF1, SNTG2, KLC4, NCBP3, TGFBRAP1, POU3F1, IQSEC2, ONECUT1,
MATN3, PGM3, EPS8L2, MTCL1, SLC5A7, PER3, GNAS, HPCAL1, MINAR1, KSR2, THEMIS2, ZNF703, LGI3, KANK1, PTPRB, USE1, CAMK1, PABPC1, SMG6, IL17C, NOD2, SNX24, CCDC9, MAP3K15, MEST,
ADRA2A, GIMAP8, ITGB4, TGM2, MT1X, TRIM49C, TBCA, LRRC73, DLG1, MED18, CIDEA, KCNJ2, TOX3, WNT7B, LYNX1-SLURP2, SOX7, IKZF1, NMBR, TP53I13, IRAK2, SLC26A5, RGS12, KHSRP, MYO15B, GDNF,
KDM2A, PDE4B, SNAP25, SNX8, ANKRD6, CCDC74B, F3, TMEM132E, PSTPIP1, TNFRSF10C, DUSP2, SLC15A3, TUBB3, ANO3, SHH, SPATA31A6, TMEM150B, SMARCC1, CACNB3, PRKCH, GNAI2, FGF14, CTTNBP2, SHANK2, IAH1,
PRKAR1A, XKR4, KCNIP3, LRRC75B, GPR176, CPNE5, EMP3, HSPA1L, SLC16A14, XKR9, NSD2, NPM2, NLGN4Y, NKAIN1, TUBB2A, MLST8, TNFRSF10A, CENPC, HS3ST2, PAFAH1B2, TRAPPC9, DMRT2, CHD5, VSX2, ANKRD27,
INTS4, MCF2L, PLEC, HLF, ADAMTS1, AJAP1, RALGDS, DLG3, MID1IP1, ANO2, NLRP4, KIAA0040, PELI1, RNF180, RPS14, PAXX, LRRN1, EIF4E3, ANAPC2, THSD7A, GAREM2, CPNE7, CLEC2L, FBLIM1, PROCA1,
TRPC4, ABR, AGPAT5, DBNDD2, CA3, CACNA1D, ALOX15, SYT15B, SALL1, GRTP1, RASGRF2, ULK3, ENTPD2, EPHA6, ABLIM1, SNX32, TRIM14, TRIM43B, CTCFL, CA7, TMEM178B, SPIDR, PABPC3, PDE8B, ARTN,
LATS1, PODNL1, TLE4, PDIA6, RBPMS2, PLXNA4, TLX2, TMEM8B, CRYAB, SKOR1, ALKAL2, RASGRF1, IRF5, NR4A1, XYLT2, EVX2, KDM4B, TRIM49B, LZTFL1, DYNC1H1, PAPOLA, CELSR1, MPPED2, PRKAR1B, CCNA1,
RASGEF1B, CSRNP1, FAM76A, RAB5IF, HDAC7, TRIM13, ATP9A, GALNT6, VAMP5, GDF10, PHF11, IRX4, SPATA31E1, COQ7, CEP43, ABCA13, CFAP20, FOS, PANX2, ADM2, MYT1L, NR4A2, TMEM200A, IZUMO4, CA10,
ZMYND12, GLP1R, NTF3, SSTR5, GATA6, NPAS4, SUPT7L, ARHGEF26, PLA2G7, KCNK10, SDK1, DRD2, KCNB2, TRIM51, ID1, B3GALT5, RASEF, ERICH6, DIP2A, BATF3, SOX21, NDRG4, ADRB2, NTSR1, DEPDC7,
LRP1, KCNS2, RAB27A, LVRN, CHD3, DMC1, LRRC4, FKBP2, PCCA, SLFN11, SCUBE3, MT2A, RASIP1, ANKH, PTPRN, SOX30, PAX5, RNASET2, SYT15, LIMS2, FRMD5, SLC30A2, SCP2, CAMKK2, TRIM64

Gene list: PMC8564895-jciinsight-6-132335-s029.xlsx-pH19 sPIF DM CpGs-Unnamed 8 DMPK
Study: PMC8564895
